# ZFP1 (ZFP1 zinc finger protein) (part 2 of 2)

Organism: Homo sapiens
Source: GTRD 20.06
Method: at least one ChIP-seq meta-cluster of the factor in the promoter, -1000 to +100 bp from the transcription start site

Bound genes, continued:
PTK7, PMS2, TGDS, AP002761.2, BHLHE40, ENSG00000269921, DHODH, ENSG00000267395, LEF1-AS1, RN7SL832P, SLC25A45, CYBC1, H2BC13, SIRAL1, DGCR8, ERV3-1, YES1, ASPH, SECISBP2L, AP2B1, HOXC10, SMC4, MARS1, TRIM33, GPRC5D-AS1,
CEP350, ARSD, RBM12B-DT, ZC3HC1, RNASE2, SYT17, USP47, IFT46, ENSG00000257355, ETNK1, ELL3, CTDP1, FRG1-DT, ETV4, SQOR, PTPN4, SREK1IP1, BCL10, ENSG00000251550, STAT1, SRGAP1, CDK5RAP1, CARTPT, CLINT1, RBPJ,
MIR4470, SRCIN1, HIF1AN, LOC127814295, MRPS25, TMEM9B, FABP5P3, AC011815.1, PCDHB17P, LOC100288637, PXYLP1, NLRC4, NIT2, ENSG00000236307, MRPL15, AC233280.1, NTAN1, RASGRF1, GOLGA3, DHX33, HEBP2, LONRF1, IL1RN, CAB39, ACSL5,
BBS4, RNVU1-28, ERBB3, RLIG1, RFC1, HSPA1L, IRF9, KANSL1, ENSG00000256925, ADCY10, LONRF3, TRIAP1, PSMG3-AS1, PSMB7, GSTCD, SLC43A1, WDR5B, RNF19A, BLOC1S1, RN7SL346P, DNM1, CORO2A, TMX1, SLC2A14, ENPP7,
ENSG00000272662, SMAD6, SNN, SLC35F5, RNVU1-6, AP000350.5, MIDN, BIRC5, ZNF280D, FLVCR2, HMG20A, SCGN, GGCX, INHBE, ZNF461, CLOCK, CCNG2, GPRC5B, FAM220A, ENSG00000258186, CORO1C, MAPK7, SCRN2, RBM33, SERHL2,
GPBP1L1, PHYHIPL, FIS1, ZBTB10, BMAL2, ENSG00000170919, C14orf93, DENND3-AS1, TRNP1, ENSG00000249572, HTT, SCARB1, DBNL, PDHB, DYNLT2, CHD5, SNHG33, DENND4A, SNORA21, ENSG00000259579, TRIP10, SVIL, MTR, ZNRF3, CXXC1,
INO80B, TXNL4A, CDKN2D, TMEM63B, ENSG00000272752, SLC35B4, RNU6-2, YTHDF3, SDC1, PHKB, SDHAF4, ARHGEF10L, SERPINA3, EPCIP-AS1, PGC, ENSG00000254678, NUTF2, KLHDC10, ECE1, ENSG00000223745, ENSG00000276528, ENSG00000214439, ADRM1, EAF2, AL355001.2,
PIP5K1B, OSBPL10, ENSG00000255139, DYRK1A, RPS16, GLIS2-AS1, VPS25, HNRNPAB, PDE4D, FAAH, ADPGK, RHBDD2, NSUN5, CYLD, TMEM220, AC022509.4, OTUB2, LINC01291, ZC3H6, INTS5, FCHSD2, AL356310.1, MIR9-3HG, ATF7-NPFF, ENSG00000154874,
NSFL1C, GANAB, DYNC2I2, ANKRD40, SIRAL2, MITD1, MASTL, FZD1, SYF2, CHCHD7, LOC100289230, TTC32, MCL1, AZI2, AC092944.1, RRP7A, ADO, DHX29, NUDT6, UBXN4, RPS7, ANGEL1, ESYT3, LGR5, SNRPD1,
RPN2, IL6ST, CAMK1, GNG4, ENSG00000260498, STAR, LOC100507053, FAM135B, ENSG00000279799, AC073842.1, NUMA1, TSLIG2, ENSG00000250061, AC073896.4, ASNSD1, COX8A, HTRA2, PPP2R5C, LINC02323, KIF2A, CHST8, EZH1, ENSG00000119812, COG1, GORASP2,
CSTF1, SNU13, AC004069.1, RPS19P7, VEGFD, SERPINE1, SNORD60, LINC01960, IDH3B, HAVCR1, BOLA3-DT, WDR70, GRIA2, ABITRAM, GIT2, ESYT1, CLNS1A, EME1, COL16A1, AC025283.2, TCF12, TSR1, GPR176-DT, EVI5, ENSG00000227540,
JMJD4, CHID1, ENSG00000271888, ACAD9, MTRF1, ENSG00000272459, ZBTB17, ATP6V1G2-DDX39B, RBSN, SCD, GAN, NDUFC2, AC245052.1, UBFD1, GTF2H3, ARID1A, DDX11L10, DET1, SLC60A1, ALDOC, HYPK, ACAA2, AP1B1, NCK1-DT, DNAJC10,
GALNT10, ENSG00000226330, KLHL7, CCDC149, JAG1, ENSG00000280734, ENSG00000283563, ENSG00000262099, SUCO, MIR152, C12orf76, AC016738.1, ZNF263, DNMT3B, MEAK7, ENSG00000270876, TUBB4B, AL008718.2, ZC3H14, GADD45A, GLTPD2, RBM28, CUL4A, CES3, ENSG00000244619,
AMPD2, VPS36, SSR1, C1orf35, AC017083.1, TPD52L2, ENSG00000272994, CD52, NDUFB3, KIAA1586, STMP1, TGIF2-RAB5IF, RBM4B, EXD3, ACAP3, CEACAM16-AS1, ARHGAP21, PSMD12, CPD, ENSG00000256377, ASCC2, PIGC, MADCAM1, MT2A, POLR2J,
INO80D, LOC124904072, IDH1-AS1, ENSG00000180385, RNA5SP146, DHRS4-AS1, ENSG00000280440, CHI3L2, SLC38A4, EXOC3L4, KATNB1, ENTREP3, AC012615.1, ACOT2, SART1, BLOC1S5-TXNDC5, CEP112, RNA5SP60, VPS72, ENSG00000221990, ZBTB40, FBXW5, ISM1, AL034428.1, EPRS1,
CRYGC, B4GALT3, TAF10, TBX6, ENSG00000270673, DHTKD1, RPS17, SHOC2, ENSG00000259595, CCDC157, ATMIN, TRNAU1AP, PER2, SULT1C2, TPM3, DNAJC2, C2, LMLN, FGFR1, ALG1L1P, RNVU1-14, ACOX2, WDR73, MRPL24, PNRC1,
MRPS10, ENSG00000263293, LINC01270, CHTOP, ENSG00000269139, CALM1, PRKRIP1, ENSG00000271430, RREB1, P2RX6, MSANTD2-AS1, COMMD1, AC008686.1, FIBP, ADRA1D, ENSG00000203761, ZNF143-AS1, ENSG00000271119, DDX11, STK3, DORIP1, AKR1C2, CIRBP, CIDECP1, CCDC144CP,
AC051619.8, ENO3, UBE2V1, CLPX, GTF2IRD1, TIMM22, NEMP1, SCAMP3, ING3, TTI2, ENSG00000267477, SMG1P1, EXOSC3, AC010319.3, SUB1, COX7C, LOC105370921, ENSG00000280151, MMS19, ZCCHC4, CCDC83, CTDP1-DT, NFIA, SNRPD2, TTC23L,
AHDC1, PIPOX, OPA1, ENSG00000236816, MRPL58, ENSG00000279886, N4BP2L1, HSPD1, TADA2A, SRSF1, CMTM3, PLEKHM3, TIPIN, RAB36, MIR4519, ENSG00000198211, FRMD6-AS1, TSEN54, UMODL1, RPUSD2, RNU6-1101P, TRPM2, RAB18, POU6F1, ANAPC2,
ZNF704, NBPF15, TMEM101, NOMO3, RANBP3-DT, ZNF25, TSSC4, PINX1, PSMD9, TTLL4, UNC13A, AC004895.1, ENSG00000261348, SNTG1, CABP1, NDUFAF5, ENSG00000267699, MAG, CUEDC1, ARG1, NDUFAB1, POLR2J3-UPK3BL2, CREBL2, SLC38A6, NFATC3,
HCG20, ENSG00000228839, IGF2BP3, ASB6, SRRD, GPX4, RPS6KA2, RAB27A, ENSG00000255073, ETFA, PDPR, SCRN3, ECT2, TAF13, EZH2, DYRK3, CLTCL1, LINC01124, WDR11, EIF2B4, DDX47, RNVU1-15, ENSG00000182621, MRTO4, ZNF148,
ENSG00000267750, ZER1, ATOH8, STEEP1, ENSG00000260285, CES2, ENSG00000242797, RAB3D, RNU4-2, LINC02366, NDUFS4, LOX, ENSG00000272556, MAB21L3, ENSG00000250910, LOC105370777, MRPS15, SNRPC, HIRA, NDUFB5, POLDIP2, ERGIC2, RPL36A, TCFL5, LGALS1,
NOP9, C9orf43, ITGAL, STK32B, ENSG00000235084, ABAT, ENSG00000256280, NPDC1, ULK4, ANKS1A, GNA12, RABGGTB, USHBP1, ENSG00000270419, ENSG00000258311, ENSG00000230647, AP001178.1, ZNF121, STK38, SEC62, PDGFB, ENSG00000248696, SYT4, PIK3CA, PRELID2,
TRAV2, NEDD1, ENSG00000233627, MIF4GD, ABCC10, PRLR, INTS14, RAB3IP, RAD23A, CREM, ALB, CREB1, EIF5A, MIR194-2HG, ZMIZ1, GARRE1, SPAST, WASHC2FP, SPAG9, TCEA1, WDR31, SLBP, NECTIN1, SNHG8, DCXR,
CCND1, MAP4K5, UNC50, AL353803.5, POLR3D, DOT1L, DNAJC9-AS1, NOC4L, UBL5, ZNF12, CTNNBL1, IER5L, NICOL1, MST1L, EIF4E2, AIFM3, ENSG00000234535, ENSG00000215483, KPNA6, NEURL3, PIGT, ABCC6, ZNF581, NUP88, SLC35F2,
MAGOH, ELOA-AS1, AC023509.3, CIRSR, FOXA1, MMUT, MRPS31P5, AC009087.1, IL6-AS1, SLC22A5, RPS9, INTS9, KDM3B, MZT1, GLTC1, CSAD, MBL2, CKAP2-DT, BCL2L2, OTUD7B, ENSG00000282836, Metazoa_SRP, RPAP1, ENSG00000260352, ITGB3BP,
DTL, MT-TP, PATJ, POR, KBTBD4, ASL, FRA10AC1, FAHD1, ENSG00000273345, ENSG00000223509, DENND5A, TRIM32, ENSG00000282870, GALNT12, RMP24, VGF, DPY19L3-DT, NSMF, HSD52, AC009126.1, ZNF554, LEPR, POLD4, WWTR1, ARPC5,
RAG1, TUBB2B, CEMP1, SLC17A2, GSR, RANBP9, LOC124906194, ABCA10, CUEDC2, TMEM79, PHF19, LOC124904154, PCSK9, SNHG1, IKZF4, ANKHD1, ENSG00000258504, UBE2V1P4, NR3C1, RRS1-DT, MRPS28, XYLB, SSNA1, SYN3, FOXP4,
SNORD118, MSL2, RASSF1, WDR18, AL023803.3, CKAP2, ENSG00000186854, RPRD1B, PIGB, FXN, VMA12, RPS13, LEMD3, FAM107B, WDR27, KIAA0513, ENTPD3-AS1, VTRNA1-1, SAT2, SZT2, SAMD4B, MNAT1, MDM4, GAS2, OTOP2,
SLC19A3, AC131235.3, TFAM, ARHGAP18, RWDD2A, AC005523.1, RNASEH2B, WDR46, OSBPL6, TTPAL, AC068724.1, ALKBH3-AS1, UPP2, ENSG00000228903, ENSG00000251583, ENSG00000274430, DFFA, PRPF18, AC016773.1, ZNF271P, RXRB, ALAD, ALDOA, ADGRB2, ENSG00000259522,
NRBF2, ARPC2, ENSG00000253330, KRABD3, C1S, POM121, CASP8, TMEM41A, ZNF296, RRM2B, AL049597.2, JARID2, SLC13A3, PROCR, MRPS21, ICAM1, SCARNA2, CCDC174, TM9SF1, EFHC1, CCDC6, LOC105375992, PSORS1C1, ARID4B, ENSG00000271099,
RNU4ATAC, ENSG00000273179, TMEM126B, CUL3, CARD19, ASB7, APAF1, GNPDA2, KCTD5, MCM3AP-AS1, TGIF1, BBS1, RPS3A, MYSM1, MEX3C, ENSG00000253257, IQGAP2, AKR1C3, ITFG2-AS1, RPL23AP82, AP002761.4, AUP1, ENSG00000245750, STX2, MTOR,
AL354861.3, LIN9, MTMR11, NUS1, SGPP1, ANKRD20A3P, FNDC3B, THAP4, TMEM69, BPIFB2, AC118553.1, SPRYD7, COX18, ACO2, SP7, COQ8A, DNM2, DSP-AS1, RAP2B, FOCAD-AS1, ALMS1, ARHGAP5, ECH1, CYCS, ZNF48,
CPLX2, ZNF780A, TMEM14B, ANKRD13A, MCAT, RAB7A, LEPROT, CHPT1, AL132857.1, CCDC159, HMBS, RNU6-728P, LSR, ANKHD1-DT, TNFRSF10D, FANCD2, GNPAT, CCT6B, ZNF738, ENSG00000235501, RPL37, RPL4P6, CCT7, LOC124904795, PLEC,
ST3GAL6, MTPN, ENSG00000262660, CATSPER2P1, AJUBA, SYNJ2BP, LPCAT3, ATRX, SDHAF1, U2SURP, MIR548AL, PSMD11, KIF3B, ARFIP2, HSPB9, MICA, AP000944.1, MTERF3, SLC30A5, VAMP8, SCRN1, VPS33B, EDC3, FGD6, RNU6-323P,
NDUFC2-KCTD14, CHRNB2, NDUFA6, ENSG00000279140, CDCP2, AC114803.1, ZFP91, RAD52, NID1, MAP3K2, TAF11, RANBP17, NDUFS2, COMMD10, TEFM, RTN4, PPIE, PLAGL1, NEUROD4, TNS2, AC013546.1, CEP83, COX19, MCM3AP, CSTF3,
ATN1, TRIM52, PLA2G6, ARFRP1, SORT1, ENSG00000272259, PLAG1, AL022157.1, CFAP418-AS1, UBE3D, ENSG00000261147, BTBD10, HEXIM2-AS2, COX14, LINC02709, SNORD59A, SMG7, CNOT7, ZHX2, HIP1, RHOB, ACER2, BAG3, ATP5MC3, USP3,
ENSG00000261485, FAM3B, ATG13, NUFIP2, PPM1H, KPNA7, ENSG00000254363, PKM, VPS45, CTTNBP2NL, RPS24, ITGA9-AS1, GOSR1, POLE3, ZNF606, TNFRSF21, WDR20, EDEM2, ACSL6-AS1, CNOT1, ENSG00000277072, ENSG00000228293, ENSG00000276116, OR7E14P, NUCLEOLIN,
RGS5, SDAD1, CDK12, ZNF839, CUTA, PRXL2B, IDE, CEP170B, DLD, NOL12, AC087623.2, ENSG00000256594, IGF2BP2, LINC02015, RPS6KB2, ENSG00000266973, CCDC92B, MIR6821, SAAL1, UBALD1, ENSG00000233975, MBD6, RPH3A, RDH10, GPR6,
REPS1, TRIM69, AC008897.2, PHF20, LUC7L2, AL356488.2, ZFP69B, PSME2P3, SURF6, ANGPTL8, FBXO4, ENSG00000267760, MTMR4, UQCRB-AS1, KCNK12, MED20, AL132711.1, NPPA-AS1, ENSG00000204060, AC120498.9, THEM4, ATP5MF-PTCD1, USP36, AC074286.1, RBFA,
PDAP1, KRIT1, TPRA1, DIXDC1, USP34, CWC27, ZNF30, ENSG00000234350, SIK2, SH3GL1, RBM23, ASCC1, TBCCD1, KIF20A, CCDC88A, AL133551.1, ZNF714, STX6, FOSB, RNF216, ENSG00000249673, ENSG00000216316, LOC124901355, UGT2B10, AKAP3,
MAPK8IP1, TYMS, ITPR1, CYP2E1, TTC4, YME1L1, TLE6, ELF2, RB1CC1, EIF2B1, SF3A2, OGFR-AS1, NUP42, ENSG00000220804, ENSG00000254732, SLC37A3, LMO1, EFNA4-EFNA3, SLC9A1, TAFA5, MPRIP, CEP250, SNORD12C, AADACP1, BCL6B,
SKP1, ENSG00000257921, ZNF451, ST6GALNAC2, NAGPA, CDV3, APMAP, RNY1P11, ZNF460, GPR37L1, EIF3B, POFUT4, SH2B1, ATP2A2, TAFA4, RASA1, TRPV2, MIR4727, NOP16, FUCA1, RAB3IP-DT, MRPL49, TSPAN10, ENSG00000268858, TM9SF4,
LEMD2, LINC00467, COPS7B, AL353771.1, LSAMP, MFN2, ENSG00000271443, GLRA1, NUF2, BDH1, AC013726.1, TYK2, TMEM191B, EIF4A2, AIMP2, KIFC3, LOC101929566, FBLL1, SMU1, CUL9, ENSG00000248275, RPAIN, AK9, EIF1B, ENSG00000144785,
PKMYT1, TFR2, NANOGP8, FAM162A, FDXACB1, ENSG00000238150, RNU6-316P, MMACHC, RFESD, ERLN, MAPKBP1, AAK1, ATF2, VTN, ZMYND11, TLX2, SUGCT, SNHG7, ZNF687, ZNF184, TRAPPC9, WWC3, PRMT2, CFAP69, G6PD,
TSN, MYD88, PIGM, WDR45B, GDI2, ZNF277, GTF2IP12, NRBP1, ENSG00000228015, TTC14-DT, CGRRF1, C8orf76, ANKRD20A5P, POT1, MSH5-SAPCD1, DPH5, ANKRD11, KLKB1, LINC01140, POLE, FBXO8, MIR933, BRD8, NOL3, SNORD13,
INPP5B, CFAP46, DHX16, ARHGAP11B-DT, SMAD5, SMPD4, IMPDH2, ENSG00000280022, ALKBH1, ENSG00000264630, NDUFA12, LOC100128362, TBC1D22B, SCAF11, SRP9, PDE6D, NME1, H6PD, PRMT5-DT, SNORD26, TMEM141, KARS1, SMARCAD1, MIR548H2, TCEAL9,
INTS10, LRP2BP, ZFAND4, TTC7B, LRRIQ3, STAU1, ZNF8-DT, RAF1, HSPA9, TTC33, ZNF16, RPLP0P2, DHRS12, MXRA7, CDK9, RCC1, ALG10B, HAX1, PSMD7, HOTAIRM1, HECTD1, PSMC2, RNU7-70P, ISYNA1, INSIG2,
MRPL35, FGF11, BRWD1, POLR2H, TRMT10C, SCFD1, AC125494.1, KLHL21, KCNB1, CYGB, NDUFB7, TARM1, STK4, RPS15AP11, ENSG00000213204, TMCC1-DT, MIDEAS, GABARAPL1, RNF24, PSMA1, AL138966.2, ENSG00000230201, ENSG00000186301, IKBIP, RNU1-2,
PHKG2, KNOP1, SNRNP27, PTOV1, IVD, CCNG1, VRK3, WASHC2C, RTN2, HCG18, PIGN, ARHGAP40, AC090229.1, AC015802.5, CLDN14, ENSG00000274259, CHCHD1, PNPLA7, FRS3, ZFYVE16, ZKSCAN4, GRM1, ZNF689, RNU6-745P, ZNFX1,
TMC4, ZNF398, PMS2P4, TACO1, SMURF2, MIR5093, ENSG00000263307, PATZ1, UTP20, RN7SL2, MERTK, AC084082.1, ENSG00000273106, HAUS6, TTC23L-AS1, GPRC5C, ST6GAL1, RRP15, NTSR2, CUL7, PXK, IPO4, HSPE1, ENSG00000224916, ENSG00000273259,
ENSG00000275294, AC009403.2, AC087388.1, TK1, ENSG00000267321, BYSL, GFM1, TMEM179, SACK1H, GFUS, CISD1, MIR6076, ANXA10, ZNF878, ENSG00000278013, LOC101929408, SEC22B, CHMP4C, SMOC1, ATP1A1-AS1, WWP2, NFKB2, HGD, CIAO2B, SCAP,
PGRMC2, AP3D1, TMEM63A, NSUN6, PPM1N, EFTUD2, ARF6, ENO4, IL17RD, DRAP1, ATP1B3, RRN3, STMN3, SPRED2, REV3L, ENSG00000248461, FBXO2, PRTG, NFATC4, ATIC, SNAPC3, KLC4, ABR, TRAPPC2L, MFSD1,
TMEM82, CLDN6, FBF1, DOP1B, AC093503.1, GZF1, SCAND1, NR2C2AP, FCF1, TACR1-AS1, HEATR5A-DT, ANG, CASP4, CCNDBP1, BST2, CYP2D6, TIMM44, PELP1-DT, LARP1, NFE2L2, TBP, SUPT5H, SYCP2, NPHP1, SNRNP40,
AC020931.1, CADPS, ALDH7A1, ENSG00000227014, NDFIP2-AS1, WTAP, GAMT, DNAJA2, ACVR1, C5AR1, LOC122526780, PYROXD1, RNASE4, ENSG00000257808, SAR1A, AC093152.1, MRPL41, SEC14L5, ENSG00000256632, NBPF12, MTG2, OTULIN-DT, OBI1, LAMTOR5-AS1, MAPK11,
ST3GAL1, RBM33-DT, TMEM222, TDP2, SNHG26, BCORL1, AGPAT3, SDE2, ZNF282, ANKRD36B, GRAMD4, ZDHHC18, KIF9, ACOT7, SRSF3, ABHD14B, LINC02569, PCNX4, EIF4EBP3, COA6-AS1, MRPL48, TNFRSF10C, TRIM28, YPEL3, ZFPL1,
JUNB, ENSG00000250299, CEP295, SYNE4, DGKD, ENSG00000237620, RNF115, UBA52, SNORA16A, MAN2C1, POGLUT1, RPN1, EIF4EBP1, CNTNAP2, ENSG00000230955, STYXL1, ENSG00000264070, AL161937.1, KRT18, PTPRH, NUP214, ENSG00000236617, CNIH2, MASP1, LRRC59,
ZFYVE28, STARD13, SRFBP1, SYPL1, ENSG00000279650, PVRIG, GID8, DNAJC25-GNG10, SLC29A1, RNU2-2, EPM2A-DT, ENSG00000241146, EEF1AKMT3, MIR7-3, FBXW7, AP001437.1, MAHAC, IL1B, MIR4479, MDH1B, ACOT11, PEAK1, CATSPERD, SYNDIG1L, COPS8,
ANKRD37, AP4B1, IFTAP, ENSG00000279268, ANKRD9, SLC2A11, AC004233.1, ENSG00000255508, SOD2, PIWIL2, ATF6B, MED4, TXNDC12, SF3B5, WTAPP1, NDUFS8, IGFBP1, LRRC51, ODC1, TMEM39A, ENSG00000251682, DELE1, NFKBIA, CLDN16, ENSG00000279488,
ENSG00000230570, CDC42, ENSG00000273217, CLHC1, SULT1A1, DAB2IP, GLYCTK, SELENOOLP, ZNF112, TBC1D13, KCTD21-AS1, TMEM39B, CD274, ZNF587, RAD9A, RHOF, RAMAC, PPP4R2, IKBKB, DAB2, PLXDC1, KIF2C, LZTFL1, MRM3, ENSG00000229931,
ENSG00000260714, CKLF, KRT10-AS1, SLC39A3, ENSG00000257135, ANXA2, ENSG00000237301, AC093821.1, MIR3181, LINC00870, SLC36A1, MIR3936HG, NAE1, ZCWPW2, LGR4, BCKDK, PDCD11, AC074044.1, SNX16, SCP2, STK35, TMEM14C, ZNF827, LHFPL5, AC098850.2,
NOCT, SLC7A11, LGALS8, RNU7-27P, TRG-AS1, IRF2BPL, PPARD, LOC105371773, FANCL, BASP1, RN7SL3, PDGFD, CDK18, NOLC1, CLDN15, MALAT1, AC020659.2, NSMCE1, TM7SF2, ENSG00000268061, FBXO31, STK10, ZNF221, SULT2A1, TFB2M,
FUT5, SRGAP3, RPL10, AC078850.2, AL031274.1, AC067750.1, RABEP1, IPO13, RESP18, AC009812.1, SLC33A1, TNFSF4, ZNF385A, SNHG17, RPL21, TAS1R1, SPACA5, ZNF56P, ARMC6, PFDN6, DHX34, SSR3, RFC3, GFI1B, ENSG00000270084,
ENSG00000276386, FIGN, PRIM2, NUBP1, LRRC9, SLC30A1, KMT2C, ENSG00000268186, LRRC45, SYMPK, KIF1C, SNORC, PSMD7-DT, PPP6C, MYO10, PGP, ADNP, RBKS, ZNF708, ZNF767P, GFM2, SLCO4A1, HGH1, ENSG00000227775, RPS8,
DST, IER2, CCDC192, RANBP3, ALKBH3, DGKA, NR2C1, C6orf120, CEP15, ETFBKMT, AGXT, C2CD5, ZNF8, LINC01101, HDIP1, STX18, ADAP2, TTBK2, ATAD3B, ALG1, HINT1, ZFYVE26, LATS2, SMCHD1, ATXN2L,
PRKD2, APLP2, PSMF1, FMC1, STX12, DPP9, ZMYND12, RNASE11, SPHK2, AL353708.1, UBE2I-AS1, TMEM181, POLR1C, PAFAH1B2, HISLA, PSMB4, CEBPA-DT, GJC2, ENSG00000257489, AC011005.4, CRKL, ABCF1, PPP2CB, ZNF773, VARS2,
ID2, OBSCN-AS1, SRRM3, SDF4, CWF19L2, RNU6-1201P, COPS4, ACTR6, CDK11B, MYDGF, ZBBX, TMCO1, ZMPSTE24, NABP1, EPS15, DDX52, BRI3, RPS29, TMC6, NDRG1, YDJC, TBC1D8, LINC03100, LRPAP1, TPH2,
MIR770, KCNH6, RNF145, ANKRD23, CCNB1IP1, MATR3, ENSG00000275395, SLC39A11, SLC9B1, PAFAH2, SPTY2D1, RNU5E-6P, ENSG00000244668, CHD1, SEPTIN1, AC090607.5, CALM3, PPP4C, PRMT7, BRMS1L, PTCD1, RBBP5, ODAD3, FNIP1, RFFL,
BCL6, ENSG00000248925, TPRKB, SFPQ, TOB2, HYAL2, VSIG10, PCGF2, ARRB1, ENSG00000272762, TANK, DISC1, GATAD1, ROCK1P1, KNL1, MCM8, ATP13A1, CFAP221, PLEKHA7, MARCKSL1, ZFAND5, ZFP30, MIR5708, GTF2H2C, ERI1,
ENSG00000252192, TAF7, GSTM3, KDM3A, ENSG00000267228, COMMD7, AC108134.2, GDF15, STX18-AS1, CRAMP1, RN7SL45P, ISG20L2, LINC02352, CENPS-CORT, SMIM15, ENSG00000166848, AC010976.1, PPIL4, TMED10, METTL4, CHST6, NAV2, ZNF569, SAP30L-AS1, TJP3,
RFX4, IQANK1, IQCK, INO80B-WBP1, ENSG00000273154, MGST2, GLE1, LZTR1, RGMB, PLAAT3, ARL6, GRSF1, BHLHA15, GALNS, ZNF609, EMC1-AS1, RNU2-63P, GBA1LP, AC022511.1, ARMH3, LINC01844, PPP1R14B, TAB1, ZCCHC17, USP30,
ENSG00000280057, ENSG00000255254, LOC124900322, MIR4664, XPNPEP3, TUBGCP5, ZFAT, UGGT1, AC068473.5, HPN, MKRN1, ENSG00000245910, APOA2, LOC101928565, PHLDB2, LOC105369167, MXI1, NGLY1, SERINC4, TTR, AC022146.2, USP6NL, TRPM4, PPIA, NOL10,
AL139120.1, CENPT, LRRC40, NIFK, GGPS1, ENSG00000230658, AC074327.1, NT5C3A, MICU3, NME1-NME2, ENSG00000264488, GLRX3, BEND6, BMPR1A, AL451085.1, SYT7, DNAAF19, AARS2, TMEM219, ENSG00000274322, HERPUD2-AS1, LRRC8E, ENSG00000280426, POMT2, NEU1,
EEF1AKMT2, U2SURP-AS1, SEMA4C, CYREN, AP001880.2, GDF5, ZNF286A, RAB3GAP2, ZNF432, AL449266.1, AL133396.2, CIDEC, DDC, ADPGK-AS1, PSPH, RFC2, SNORA48, MAD1L1, ENSG00000278144, L3MBTL1, POLR3C, FGFR2, LOC124906195, SPOPL, LINC01128,
KBTBD2, RBMX, KIAA0753, SYT14, LTB4R2, BAZ1B, ETFDH, MASP2, TOR3A, IRAG1-AS1, CCNC, AC074032.1, DDX41, PET117, SERTAD2, RNF13, OSTM1, PSME1, C2orf68, GBA1, UQCRC1, RAD18, ENSG00000283299, MRPS2, AC103952.1,
PABIR2, RNU12, SUN3, TNFAIP1, QTGAL, LINC00240, ZNF443, SEPTIN7P9, RNF6, AC139530.1, AC133919.2, SLC41A3, TAGLN2, USP42, EEF1D, PRMT5, RRBP1, AL160291.1, MIB1, ENSG00000271849, BCL2L2-PABPN1, LOC124904613, PIGBOS1, MPZL3, GORAB-AS1,
AC111182.1, TMTC3, SLC45A4, MIR762HG, HMGA1, RESF1, SCAF1, GUSBP5, MROH8, AC068831.6, RAB5IF, KPTN, COL27A1, TUSC2, PRKAR2A-AS1, ZC3H7A, ENSG00000267322, MLNR, LOH12CR2, AC005920.1, AGL, ENSG00000264527, NR2C2, AC106874.1, FAM187A,
ENSG00000247317, PSMA3-AS1, AEBP2, GLCE, KRT7, SPATA22, MANCR, C21orf91, DHX8, SNHG19, EXO1, STK4-DT, ENSG00000278773, AC010997.3, AP000769.2, EEFSEC, LITATS1, AL050320.1, HSPA5, ARHGAP24, UQCRB, CPB2, SLC27A4, AC012313.9, SMG7-AS1,
AP2A1, ENSG00000267084, CHN2, FOXJ3, MVB12A, SMG5, RIMOC1, DEPDC5, MYOM1, ESPN, ING5, EIF1AD, ANAPC16, BMP2K, GEMIN6, SLCO3A1, HERC5, AL020996.1, UBR4, HHATL, MRM1, PBK, H1-2, XTBD1, ESF1,
RPL23AP42, ZNF580, TMEM127, GUSBP2, HS3ST3B1, NLK, ZNF841, CFAP68, ZNF555, TOMM40L, NUDT7, ENSG00000236021, EXOG, RIPK4, AL390294.1, MRPL3, TARS2, CPNE8, GSTK1, PHLPP2, ENTPD5, TEAD2, LOC101928053, HPD, OGT,
MAGEH1, SOS2, MRPL2, ASB1, SNHG21, GPR35, ZNF26, GAB1, ZMAT2, CBX4, AKAP1, EHD1, DQX1, HCP5, PTPRN, NEIL2, TDRD7, CDK8, BBLN, CASTOR3P, SLC17A6, PLEKHH1, TARS1, SLC68A1, RAB10,
CRLS1, AL139099.4, C8G, TRIM23, ENSG00000271853, HP, UAP1, PIGW, GPATCH2L, WDHD1, FBXO46, ENSG00000237854, HDAC1, LMAN1, CLUH, ENSG00000280987, STRA8, ZNF341-AS1, INSR, FAF1, TYSND1, RDH10-AS1, GRPEL2, APOC2, CFLAR,
RPIA, ENSG00000249540, ENSG00000276805, AKR1C1, DHRS13, WDR74, ZFAND3, NOL4L, RPSA, IFT74-AS1, ELAC2, BABAM2, GOLGA8B, PARP12, UTP4, TTBK1, JMJD7-PLA2G4B, NDRG4, STK38L, HELB, SFT2D3, ZNF232-AS1, UBXN2B, ZNF391, DGKH,
CHKA, TK2, LOC100130612, SPTLC2, TMEM105, CLASP1, TMEM14A, RAB37, RICTOR, ZNF658, AP5M1, RAP1GAP, ZNF503-AS2, ZNF224, SCRIB, EPS8L3, SF3B6, MKLN1, CEP170, KAT14, MFF, LONP2, AL359878.1, EML2, YAF2,
SERPINE2, GPHRA, NTHL1, BRAF, LRIG1, TMEM203, MLYCD, ENSG00000224032, PHIP, DNMT3A, SLC38A12, MAN1A1, MIR4672, RNF149, C1orf74, OLFM1, MTHFR, HDAC11, PHOSPHO2, TRAF3IP2-AS1, BUB1, LINC00863, MARCHF3, POLR2M, UBE2Q1,
AGK, COQ2, LINC02453, AL357314.1, EXOC3, CASKIN2, APBA1, CASZ1, MIR4500HG, AATBC, MAZ, LINC02481, MTX2, TBC1D12, CYB5R4, ENSG00000115239, C2CD4A, DLC1, B4GAT1-DT, PMPCB, ENSG00000272896, NDUFAF6, COASY, SERPIND1, DTWD1,
LDLR, TMEM134, ADAM22, TMEM65, AAGAB, BZW1, BIVM, CDKN2C, TIMM13, APTX, LYRM7, ABHD4, SLC2A9, LBX2-AS1, CYP21A2, NCOA3, UBE2F, ACP2, EARS2, FAM222A, PRSS27, AC005332.4, LIPT1, NSMCE1-DT, GLUL,
UBE2F-SCLY, PCDHB9, AIFM2, PRPF4, CLP1, SOX6, CFL1P1, RMND1, SLIRP, ENSG00000244167, TMEM18, PHF13, OAT, CCL16, ENSG00000233038, TGFBI, A1CF, BCAR1, EFNA3, ENSG00000197670, RHBDF1, AIP, ZIM2, LHX8, SSBP1,
WWC2, AP1G2, INCA1, CLDN7, PAPOLA, MAPK13, ENSG00000225969, LINC03050, ENSG00000259066, AC092431.1, ENSG00000259943, CHKB, SHFL, MPG, SNX17, SYNJ2, FBXO34, TMBIM4, BRD2, ENSG00000255045, SEC24C, PARN, ENSG00000260430, ENSG00000260927, PLEKHJ1,
ITPK1, DBF4B, AC020891.2, SNHG5, ENSG00000229167, ENSG00000279613, PTGES3L, SLC12A1, NUP107, ZNF780B, THADA, TBC1D23, EIF2D, SDHAP3, OSBP2, LINC01767, ERN2, ANKRD1, ZFP36L2, AL360270.3, DAAM1, ENSG00000282804, ENSG00000152926, BCAR3, CNTRL,
ZNF440, TMBIM6, ANKRD31, NOC3L, BAX, PDIA3, ENSG00000261514, DIAPH1, IL6R, TNFRSF10B, CMTR1, SAE1, USP22, XXYLT1, AKT2, CD46, DOCK6, PRR14L, ARMC1, ENSG00000227038, UPP1, SNORD27, MDC1, ENSG00000234509, ZNF598,
ACSM1, AL365356.4, ANKRD19P, THRAP3, C2orf76, RNU1-8P, SERPINA1, IRF2BP1, SVIP, EXOC1, ZNF610, RPL24, LRSAM1, ENSG00000278880, AC087289.2, ZNF473, HNRNPF, EPB41L5, RAMP2, PDP2, NSD3, NAPA, SNORD43, PIGP, DDX51,
SF3A1, ELFN1, CAPRIN1, FKBP3, SPRY1, ACADM, SLC15A4, MAGOH-DT, CENPQ, C10orf88, U47924.2, TMEM161B, NHLRC1, MIPEPP3, PCBD2, PPP2R3B, FABP1, ADGRF3, BTBD18, CALCOCO2, CFAP65, KNTC1, TBCEL, CYP1B1-AS1, DIMT1,
CTSH, ADGRG6, SMIM29, ASTN2, SCG3, DPH5-DT, RN7SL521P, TFRC, METAP1, TARBP2, RAB8A, ENSG00000255326, TRMU, RBM39, SPOP, MRNIP, FSAF1, APPL2, KBTBD7, HBP1, TMEM135, SLC25A16, SMG6, ZNF649, ADAM15,
ENSG00000279212, SMG1P3, SNORD93, GPR176, ZNF185, AL356309.1, ZFHX2, MCRIP2, UBC, ZNF737, PDLIM1, OSCP1, RPS5, RN7SL688P, SP5, ENSG00000267986, NEAT1, BTN3A1, SNORD46, HDAC5, ZNF180, ABCA15P, FAM219B, ENSG00000267022, CENPX,
MAP2K3, GPR108, AC013549.3, TOR1B, SORD2P, SNX33, AP003068.1, DYNLRB2, TUBGCP6, VAMP3, AL136141.1, VPS16, TPR, CERS5, ENSG00000230530, APPL1, ZNF775-AS1, HTR5A, AGAP1-IT1, FKTN-AS1, SMARCE1, ENSG00000203441, MIR7973-1, MTHFD2L, INPP5D,
NEK3, CDH23, ATG16L1, ZNF410, PPAN, POLR1H, HEXA-AS1, POLM, ACTN1-DT, AC010761.5, STARD10, ENSG00000274562, ENSG00000257767, ENSG00000256969, CWC25, APBB2, MRNIP-DT, GARS1, DNMT1, CDCA2, ENSG00000271495, AL355303.1, TLL2, ZKSCAN8, RNU11,
NVL, UPF2, ITPA, ARB2A, SAP30, ARHGEF2, CLPP, RNF2, B4GAT1, ENSG00000260735, MPPE1, LINC02458, SVOP, HSPA4, MIR145, CDKL3, ENSG00000158169, ZBTB9, RPL37A-DT, NCBP2, VPS51, CTIF, TCF7L1, MAPK6-DT, RPL17,
BAZ2A, ATP8B1-AS1, ACACB, ZNF444, ATP5F1B, INTS1, NDUFC1, TNPO1, BUD23, ENSG00000272502, ENSG00000064489, MCRS1, MIR3178, HERC2P2, MIR1302-3, SGSM2, POLD3, UTP3, PLEKHG3, CADM2, FHIT, WDFY2, FKBP4, GEMIN5, STIM2,
ZNF318, SGTA, RINT1, SYNJ2BP-COX16, ZSCAN16-AS1, AL031665.2, ACSF2, UBE2Z, KCNE3, SUZ12, DENND10, SYNE1, CCDC86P2, SPECC1L, FAM43B, ZNF226, AL589990.1, ZNF17, PPP5D1P, RAB11FIP4, FAM169BP, SARAF, PRRC2C, METTL16, RNY4P10,
ANKRD39, XRCC4, USH1G, FNBP1, IPPK, SPNS1, C9orf72, AC008608.2, HAAO, ZNF596, PRAP1, SEC24A, POM121C, ENSG00000223725, AQP3, CENPS, SNX8, HK2, TTC36-AS1, KMT2D, ENSG00000181741, FAT1, NDUFAF2, RPL17-C18orf32, AL596094.1,
ZNF429, ALG5, PCDH9, BTF3L4, FAHD2A, RPL6, LYSMD1, PSAP, ENSG00000234688, RCC2, LYZ, MIR6781, ARID2, ENSG00000260702, VPS11, PCLAF, TMEM242, ZFP36L1, TMBIM1, STAT3, APOL6, AC110769.2, SOD1, INPP1, FMC1-LUC7L2,
AL117378.2, SAT1, RPL7, MRPL55, NUTM1, ADAT1, PNRC1-DT, RGMB-AS1, TBC1D19, GLOD4, ZEB1-AS1, UGP2, PUS10, SENP7, CRYBB2P1, EBAG9, C19orf53, HMBOX1, AC145285.3, RGS14, TASOR2, ENSG00000235020, NAA20, CHD4, BANP,
STXBP4, CNN3, AC008572.1, MAT2B, RBBP9, LOC105376944, SPAG16, PANK1, PAXBP1, HIGD2B, AMMECR1L, IP6K2, RNA5SP283, INPP5F, WDR43, HSPH1, ENSG00000227370, ZSWIM9, AC026202.3, ARID4A, GTPBP4, FAU, GAD1, MRPS35, PLGRKT,
SKIC8, AC026691.1, DENND3, HSD17B11, AGGF1, IQSEC1, DBP, VTA1, LIG4, SLC35B1, CC2D1B, ARHGEF1, CPOX, ZHX1, ZGPAT, DIS3L2, PTEN, GOLGA7B, PIGO, MIR4453HG, SSTR5, GON7, PPID, ALDH5A1, MYL6B-AS1,
ENSG00000255568, TMEM250, OGFR, GNB1, PAAF1, PRMT1, NFE2L1, SMG1P5, NFXL1, TM9SF2, COA5, GSDMD, RWDD2B, ERLEC1, COMMD2, HERPUD1, HAGH, MPI, LIG3, DPH7, NUDT1, FEM1A, ENSG00000256966, MIR3176, ENSG00000272562,
ENSG00000227634, SLC67A1, AKAIN1, AL162384.1, RNF20, ZNF843, CCT2, DOK1, LOC124900430, MIR5091, ZNF503, PAGR1, HCG15, PRKCG, LOC107984948, PSMB6, TMEM129, UROD, AC133550.3, MIR618, OSGIN1, CLCN7, FIG4, SCG2, ENSG00000264289,
B9D1, B4GALT4, EMSY, CARS1, TMUB2, ZNF165, ENSG00000254917, EXOC4, ACSL6, MIR449C, ENSG00000277142, E4F1, SLC20A1, TXNDC17, AK1, AL627171.1, EEF1AKMT1, UBAP2L, TAMM41, ENSG00000272916, PTK6, NAIF1, SAC3D1, ENSG00000269307, RNF187,
GTF2B, FGD4, CHPF, DHX15, MTFR1L, MAFA, COQ5, TAB3, GDAP1, EIF3G, AHSA2P, CLCN6, DNASE1, MELK, F7, RAB20, NQO1, SSU72-AS1, DNAJC25, ELP1, LINC02166, CCNT1, ZC3H18, ATR, SMARCC1,
LOC124902453, SIL1, ENSG00000105889, MAP3K13, MEST, ZNF200, VMP1, CCT3, RNF146, NORAD, CLPB, SLC35B2, CCR10, ZBTB6, AC084018.1, NAXE, DDX18, KCTD8, MTREX, PIGK, H1-10, G6PC3, GGT1, TRMT61A, DCAF17,
AKAP11, PFKFB4, JMJD1C, CENPU, C5, REV1, SLC16A3, ENSG00000279742, SOCS3-DT, ARF5, CHEK1, MAGOHB, C22orf46P, PHF14, NUP188, LINC01409, SCAND3, KRT7-AS, SLC39A8, MED16, OIP5, MAP4, KDM5B, RNU5F-1, CYB561D1,
ARHGAP17, IGHMBP2, BCAT1, TMEM33, BORCS7, ERCC8, LIN7B, C5orf47, RAB3C, TRIB1, CAAP1, WAC, CHD1L, ENSG00000275674, MAMDC4, ENSG00000258633, TMEM183A, PROZ, SCO1, SPRYD4, AHCYL2, ENSG00000267280, SPAG4, C3, ENSG00000259235,
CENPK, RABGGTA, CCDC117, ENSG00000248740, FHL1P1, TLK1, SPPL2A, TCERG1, RBM17, PARL, MIR320A, CIAO3, DCLRE1B, ZSCAN30, MYCL, PPA2, MACROH2A2, AC116025.2, HEATR9, ENSG00000269859, ALDH16A1, ZNF892, ZFAND3-DT, ENSG00000204055, FGFBP3,
PLPPR1, ZNF501, MMP17, ENSG00000267314, LSM4, PRMT9, GPS2, SNRNP35, MRPL28, ESCO1, ENSG00000200084, FPGT, ENSG00000245904, RNF130, ATL1, CFAP276, ENSG00000258665, SMAD4, ABHD14A-ACY1
